# POU4F3 (POU class 4 homeobox 3)

Organism: Homo sapiens
Source: ChEA3 tissue library, osteoblast
Content: genes co-expressed with the factor in samples of this tissue

Co-expressed genes (300):
TGIF2-RAB5IF, CSNK2A3, RP6-29D12.3, HMGN3P1, RP11-529J17.1, YWHAZP7, SLAMF1, VAX2, CTBP2P6, CHMP7, BX842568.4, RP11-188I24.1, RP11-529K1.3, GRB2, CTC-429P9.4, KCTD5, DNAJC5, MTRF1LP1, GRIK4, RPL18AP8, RP11-757H14.2, RP11-1053O12.1, HMGN2P20, RP11-989E6.13, BRF2,
CFAP184, HCG22, SNX12, NPHS2, RP11-73M18.2, SURF4, RNF4, RP5-837I24.1, AXDND1, CCM2, H3P6, RP11-466H18.1, RP11-404E12.1, TDRD5, TMEM121B, OR2AG2, PCSK1, MSN, RP11-436J20.1, KBTBD11-OT1, RP11-416H1.1, TPD52L2, DNAAF8, AC017080.1, CTD-2269E23.4,
CTD-3066C23.1, OR9M1P, TMEM207, ZNF736P11Y, RP11-439I14.3, RP11-492C2.1, IGKV1D-35, RHOC, AC004870.5, TAS2R60, C17orf100, AC112497.1, OGFOD1, RP11-548K12.5, RP11-712C7.2, OR5M11, RP11-152C15.1, CTD-2197M16.1, MT1CP, TMED7-TICAM2, YKT6, SNRPCP13, ADCY8, PRYP6, H3P26,
ALDH1A3, PAPOLB, AC104297.1, RP11-214K3.25, GAREM2, SAXO1, RP11-706O15.8, RP11-417B4.3, RPSAP70, C1QL2, CDR2L, HNRNPCP1, RPSAP25, AC108039.1, RP11-19P22.6, IPO4, AC008173.1, PHF23, XXBAC-BPGBPG24O18.1, NACC1, AC098592.7, RP11-1085N6.1, IGHV3-43, RP11-438J1.1, KRT18P4,
TRBC1, SLC25A52, AC068831.11, OR5P1P, RPL23AP76, HYOU1, RP11-31H5.1, ICAM3, ABC13-47488600E17.1, RGS3, NKIRAS2, SELENOWP1, ZAR1L, ELOA, SNRPCP8, VN1R84P, RP11-343C2.11, AC005741.2, EFNA4, UQCRBP1, CFAP157, ARPC4, PLVAP, BDH2P1, ASCC2,
RP11-810K23.10, AC008850.3, ABTB3, AC099535.4, PREB, MAPKAP1, PRSS41, RPL7L1P2, RP11-27I1.6, RP11-576C12.1, PCDHGC5, SEC23B, KIF2B, SLC35A2, PGAM5P1, UBASH3B, RP11-395C3.1, RPTOR, GJD4, CTD-2315A10.1, CENPBD1P, TBL1Y, MIEF1, BZW1P2, RP11-512M8.5,
RP11-478C6.2, AC007906.1, RP11-428P16.3, ISG20L2, CCNE1, MTCO1P12, CREB3L1, RP11-490H24.5, AC063976.2, OLFM2, ASS1P12, COPS7A, TNFRSF10A, TMEM150C, AP000275.65, OR1N1, ADAMTS18, AGK, ZBED4, POLR3A, RIMBP3B, SH3GL1, FAM222A, POLR3H, RP5-964H19.2,
VPS4A, LL0XNC01-73E8.1, UGT1A12P, CCNJL, CTC-444N24.9, HMGB1P19, B4GALT2, CHST10, RP11-545A16.3, PMS2P10, AC090945.1, RDH8, AC079305.5, WSB2, AC016708.2, RP11-497H16.8, TEX261, SRPRB, SLC45A3, GMPSP1, SETD3, MTCO2P2, SNAPC2, SLC38A12, CHST1,
FBXO16, EARS2, RNF103-CHMP3, HMGN1P38, MUL1, TAFA1, OLIG1, ISCA1P4, PIERCE1, ADAMTS8, PDCD11, PCNPP1, FAM236A, LRRC59, SLC25A15, DOLPP1, RPS3AP46, RP11-93H10.1, R3HDM4, ZNF408, CTD-3138B18.4, AC090958.1, CNOT9, MPV17L2, ZNF821,
CH17-248H7.2, RP11-756P10.1, CSNK2A1, HNRNPA1P31, EIF4EBP2P1, IGKJ3, RP11-162D9.1, RP11-681H10.1, RP11-753G20.2, TTC4, PPFIA3, RP11-349A22.2, PLSCR5, CTD-2116N17.1, SLC35C1, RP11-216L13.21, ZNF519P4, OR4A7P, IGHV3-23, ARF1, ZNF861P, CDK2AP2P2, CAP1, CTD-2526A2.6, MLLT11,
IGKV1OR1-1, MTND1P3, HGH1, DPP3, C6orf47, AC145141.1, TUBB8P3, MTCO3P35, EIF4G1, TRAJ1, AP2M1, DOK2, CHIT1, SLC25A39P2, NOL10, CTRB2, ARPC2, SCFD2, WNK3, GKN2, WBP1LP8, PIGW, GATAD2A, ARPIN-AP3S2, YIF1B,
CPNE4, RHOQP2, RP11-577H5.5, TUBB3, FMNL3, NETO2, AC008522.1, AP000351.3, CYP3A52P, RNF34, AC009414.1, PPIAP6, HNRNPA3P12, SPZ1, CTC-756D1.1, RAB6C, MSI1, RP11-6F2.3, RP5-878I13.2, IKBKG, KCNQ5, SCAMP5, TTLL2, SULT1C2P2, RP11-63P12.2
